cataract 1 multiple types
Homo sapiens, Rat Genome Database disease ontology annotations

A cataract that has material basis in heterozygous mutation in the gene encoding the alpha-8 subunit of the gap junction protein (GJA8) on chromosome 1q21.

Identifier: DOID:0110231
Synonyms: CAE1; CATARACT 1, MULTIPLE TYPES, WITH OR WITHOUT MICROCORNEA; Cataract, Duffy-Linked; Cataract, Zonular Pulverulent 1; CTRCT1; CZP
Parent terms: is a autosomal dominant disease; is a cataract
Evidence codes: EXP inferred from experiment; IAGP association of genotype and phenotype; ISO sequence orthology; ISS sequence or structural similarity

Genes annotated directly (1):
- GJA8 (gap junction protein alpha 8): EXP from CTD; IAGP from ClinVar; IAGP from OMIM; 37 more
